Organism: Drosophila melanogaster
Source: Gene Ontology annotations
Aspect: cellular component
Evidence codes: IBA biological aspect of ancestor; IDA direct assay; IEA electronic annotation

Genes annotated directly (2):
- drosha (drosha): part of, IDA PMID:15531879; IDA PMID:25993106; IDA PMID:27508495; IBA
- pasha (partner of drosha): part of, IDA PMID:15531879; IDA PMID:25993106; IDA PMID:27508495; IEA; 1 more

GO term: microprocessor complex
A protein complex that binds to heme and to pri-miRNAs, and is required for the formation of a pre-microRNA (pre-miRNA), the initial step of microRNA (miRNA) biogenesis. The complex is composed of the double-stranded-RNA-specific RNase Drosha (also called RNASEN) and the RNA-binding protein DGCR8 (heme-free or heme-bound forms). Within the complex, DGCR8 function as a molecular anchor necessary for the recognition of pri-miRNA at dsRNA-ssRNA junction and directs RNASEN/Drosha to cleave the 3' and 5' strands of a stem-loop to release hairpin-shaped pre-miRNAs.
Identifier: GO:0070877
Parent terms: is a nuclear protein-containing complex; is a ribonuclease III complex
